Gene set: GOBP_REGULATION_OF_DEFENSE_RESPONSE
Species: Homo sapiens
Database: MSigDB 2026.2.Hs, GO biological process
Description: regulation of defense response
Exact source: GO:0031347

Members (889):
A2M, AARS2, ABCC1, ABHD12, ABHD17A, ABHD8, ACE2, ACOD1, ADAM8, ADAMTS12, ADCY7, ADIPOQ, ADORA1, AGER, AGT, AGTR1, AHR, AHSG, AIM2, AKIRIN2, AKNA, AKT1, ALOX15, ALOX5, ALPK1,
ANKRD17, ANXA1, AOAH, AP1G1, AP3B1, APCS, APOA1, APOBEC3F, APOBEC3G, APOE, APP, APPL1, APPL2, AREL1, ARG1, ARG2, ARMH4, ARNT, ARRB2, ATG12, ATG5, AURKB, B2M, BANF1, BCL10,
BCL6, BCL6B, BECN1, BIRC2, BIRC3, BPIFB1, BRCC3, BRD4, BST1, BTK, C1QBP, C1QTNF3, C2CD4A, C2CD4B, C3, CACTIN, CADM1, CALHM2, CALHM6, CAMK2N1, CAMP, CARD8, CASP1, CASP12, CASP3,
CASP4, CASP5, CASP6, CASP8, CASR, CCDC134, CCDC92, CCL1, CCL15, CCL24, CCL3, CCL5, CCL7, CCN3, CCN4, CCR1, CCR2, CCR7, CD14, CD160, CD1D, CD200, CD200R1, CD200R1L, CD226,
CD24, CD274, CD300A, CD300C, CD300E, CD300H, CD300LF, CD36, CD4, CD47, CD69, CD81, CDC37, CDH5, CEACAM1, CEBPA, CEBPB, CELF1, CEP63, CFH, CFI, CFP, CGAS, CHUK, CLEC12A,
CLEC12B, CLEC4E, CLEC6A, CLEC7A, CLNK, CLOCK, CLPB, CMA1, CMKLR1, CMKLR2, CNOT7, COLEC10, COLEC11, CPT1A, CPTP, CR1, CREB3L3, CREBBP, CRK, CRTAM, CSNK1A1, CST7, CTSS, CUL1, CX3CL1,
CXCL17, CYBA, CYLD, DAB2IP, DAGLA, DAGLB, DCST1, DDT, DDX39A, DDX3X, DDX41, DDX60, DEFB114, DHX33, DHX35, DHX58, DHX9, DNAJA3, DNASE1, DNASE1L3, DRD1, DRD2, DSG2, DTX3L, DTX4,
DUOX1, ECSIT, EDNRB, EGFR, EIF2AK2, EIF2AK4, EIF4E2, ELANE, ELF4, ELMOD2, EMILIN1, EMILIN2, ENPP3, EP300, EPG5, EPHB2, ERAP1, ERBIN, ERCC6, EREG, ETS1, EXTL3, F12, F2RL1, FADD,
FAM120A, FAM3A, FAM76B, FBXL2, FBXO3, FCGR2B, FCN1, FCN2, FCN3, FCRL3, FEM1A, FFAR2, FFAR3, FFAR4, FGR, FNDC4, FOXP1, FOXP3, FPR2, FURIN, FUT7, FXR1, FYN, GATA3, GATA6,
GBA1, GBP1, GBP2, GBP3, GBP5, GDI1, GFI1, GGT1, GGT2P, GGT3P, GHRL, GHSR, GIGYF2, GIT1, GNA14, GNAS, GPATCH3, GPER1, GPR108, GPR31, GPR4, GPS2, GPSM3, GRAMD4, GRB2,
GRN, GRP, GRPR, GSDMD, GSTP1, GZMK, HAVCR2, HCK, HDAC6, HERC5, HERC6, HEXIM1, HLA-A, HLA-B, HLA-C, HLA-DRB1, HLA-E, HLA-F, HLA-G, HMGB1, HMGB2, HMOX1, HPSE, HSP90AA1, HSP90B1,
HSPA1A, HSPA1B, HSPA8, HSPD1, HTR2A, HYAL2, IFI16, IFI35, IFIH1, IFNB1, IFNG, IFNK, IFNLR1, IFT54, IGF1, IKBKB, IKBKE, IL10, IL10RA, IL10RB, IL12A, IL12B, IL12RB1, IL13, IL13RA2,
IL15, IL16, IL17A, IL17F, IL17RA, IL18, IL18R1, IL1A, IL1B, IL1R1, IL1R2, IL1RAP, IL1RN, IL2, IL20, IL21, IL22, IL22RA1, IL22RA2, IL23A, IL23R, IL33, IL33R, IL36R, IL36RN,
IL37, IL4, IL6, IL6ST, ILRUN, INAVA, INPP5D, INS, IPO5, IRAK1, IRAK2, IRAK3, IRAK4, IRF1, IRF2, IRF3, IRF5, IRF7, IRGM, ISG15, ISL1, ITCH, JAK2, KARS1, KAT2A,
KAT5, KCNK13, KCNK6, KIR2DL4, KIR2DS2, KLF4, KLK3, KLKB1, KLRB1, KLRC1, KLRC2, KLRC3, KLRC4, KLRC4-KLRK1, KLRD1, KLRK1, LACC1, LAMP1, LAMP2, LATS1, LATS2, LBP, LDLR, LEP, LETMD1,
LGALS1, LGALS2, LGALS9, LGALS9B, LGALS9C, LGR4, LILRA2, LILRA4, LILRA5, LILRB1, LPCAT3, LPL, LRCH4, LRFN5, LRP1, LRP8, LRRC14, LRRC19, LRRK2, LRSAM1, LTF, LY96, LYAR, LYN, LYPLAL1,
MACIR, MAP2K6, MAP3K7, MAP3K8, MAPK1, MAPK13, MAPK14, MAPK3, MAPK7, MAPK8, MAPKAPK2, MAPKAPK3, MAPKBP1, MARCHF5, MARK4, MASP1, MASP2, MATR3, MAVS, MBL2, MDK, MEF2C, MEFV, METRNL, METTL3,
MFHAS1, MGLL, MGST2, MICA, MICB, MIF, MIR105-1, MIR126, MIR138-1, MIR140, MIR141, MIR142, MIR144, MIR145, MIR146A, MIR149, MIR15A, MIR15B, MIR16-1, MIR17, MIR181A2, MIR181B1, MIR181C, MIR187, MIR195,
MIR199A1, MIR19A, MIR19B1, MIR200B, MIR200C, MIR204, MIR205, MIR206, MIR20A, MIR21, MIR210, MIR22, MIR221, MIR222, MIR223, MIR26A1, MIR26B, MIR302E, MIR30C2, MIR31, MIR361, MIR3909, MIR4286, MIR4691, MIR488,
MIR520B, MIR520E, MIR590, MIR657, MIR708, MIR766, MIR920, MIR92A1, MIRLET7G, MKRN2, MMP12, MMP26, MMP3, MMP8, MMP9, MMRN2, MNDA, MSR1, MUL1, MVK, MYD88, MYO1F, N4BP1, NAGK, NAIP,
NAPEPLD, NCF1, NCR1, NCR3, NEAT1, NECTIN2, NECTIN4, NEK7, NFATC1, NFE2L2, NFKB1, NFKBIA, NFKBIL1, NFKBIZ, NINJ1, NKG7, NLRC3, NLRC4, NLRC5, NLRP1, NLRP10, NLRP11, NLRP12, NLRP13, NLRP14,
NLRP2, NLRP2B, NLRP3, NLRP4, NLRP5, NLRP6, NLRP7, NLRP8, NLRP9, NLRX1, NMI, NOD1, NOD2, NONO, NOP53, NPAS2, NPLOC4, NPY, NPY5R, NR1D1, NR1D2, NR1H2, NR1H3, NR1H4, NR4A3,
NR5A2, NT5C2, NTSR1, NUPR1, OAS1, OAS3, OASL, OGT, OPTN, OR6A2, OSM, OSMR, OTOP1, OTUD4, OTULIN, P2RX7, PAK1, PAK2, PAK3, PARK7, PARP1, PARP14, PARP9, PCBP2, PDCD1,
PDCD4, PDE2A, PDPK1, PELI2, PENK, PGC, PHB1, PHB2, PIK3AP1, PIK3C3, PIK3R1, PIK3R6, PIKFYVE, PIM1, PJA2, PLA2G2A, PLA2G2D, PLA2G3, PLA2G5, PLA2G7, PLCG1, PLCG2, PLD3, PLK2, PLSCR1,
PLSCR2, PML, POLR3B, POLR3C, POLR3D, POLR3F, POLR3G, PPARA, PPARG, PPM1B, PPP1R13L, PPP2CA, PPP6C, PPT1, PQBP1, PRKAR1A, PRKAR1B, PRKAR2A, PRKAR2B, PRKCD, PRKCE, PRKD1, PRKDC, PRMT2, PRMT2IP,
PRMT5, PRNP, PROC, PSMA1, PSMA6, PSMB4, PSPC1, PTGER3, PTGER4, PTGES, PTGIS, PTGS2, PTPN1, PTPN11, PTPN2, PTPN22, PTPN6, PTPRC, PTPRS, PUM1, PUM2, PVR, PYCARD, PYDC2, PYDC5,
PYHIN1, RAB11FIP2, RAB7B, RAET1E, RAET1G, RAG1, RALB, RARRES2, RASGRP1, RASGRP4, RB1, RBM14, RBM47, RBX1, REG3A, REG3G, RELA, RFTN1, RHBDF2, RIGI, RIOK3, RIPK1, RIPK2, RNF115, RNF125,
RNF135, RNF144A, RNF170, RNF185, RNF216, RNF220, RNF26, RNF31, RNF34, RNF39, RORA, RPS19, RPS6KA3, RSAD2, RTN4, S100A12, S100A14, S100A8, S100A9, SAA1, SAMHD1, SARM1, SBNO1, SBNO2, SCIMP,
SEC14L1, SELE, SELENOK, SELENOS, SEMA7A, SERPINB4, SERPINB9, SERPINE1, SERPING1, SETD4, SETD6, SFN, SFPQ, SH2D1B, SHARPIN, SHPK, SIGIRR, SIGLEC10, SIGLEC16, SIN3A, SIRAL1, SIRPA, SKP1, SLAMF6, SLAMF8,
SLC15A2, SLC15A3, SLC15A4, SLC19A1, SLC39A8, SLC46A2, SMAD3, SMAD6, SMIM30, SMPDL3A, SMPDL3B, SMURF1, SMURF2, SNCA, SNX4, SOCS5, SOD1, SPATA2, SPHK1, SPI1, SPINK5, SPSB3, SQSTM1, SRC, STAP1,
STAT1, STAT2, STAT3, STING1, STMP1, SUSD4, SYK, SYT11, TAB1, TAC1, TAFA3, TARBP2, TASL, TAX1BP1, TBK1, TEK, TGFB1, TICAM1, TICAM2, TIFA, TIFAB, TIGIT, TIPE2, TIRAP, TKFC,
TLR1, TLR10, TLR2, TLR3, TLR4, TLR5, TLR6, TLR7, TLR8, TLR9, TMEM219, TMSB4X, TNC, TNF, TNFAIP3, TNFAIP6, TNFRSF11A, TNFRSF1A, TNFRSF1B, TNFRSF6B, TNFSF11, TNFSF14, TNFSF18, TNFSF4, TNIP1,
TNIP2, TNIP3, TOMM70, TRADD, TRAF1, TRAF2, TRAF3, TRAF3IP2, TRAF3IP3, TRAF6, TRAFD1, TREM2, TREML4, TREX1, TRIL, TRIM10, TRIM11, TRIM15, TRIM21, TRIM22, TRIM25, TRIM3, TRIM31, TRIM32, TRIM41,
TRIM44, TRIM45, TRIM5, TRIM56, TRIM6, TRIM62, TRIM65, TRIM69, TRPV4, TSLP, TSPAN6, TTBK1, TTC1, TTLL12, TXK, TYRO3, TYROBP, UACA, UBAC2, UBE2K, UBQLN1, UCN, UFD1, UFL1, UNC93B1,
USP15, USP17L2, USP18, USP27X, USP29, USP38, USP50, VAMP7, VAMP8, VPS35, VSIG4, WDFY1, WNT5A, XCL1, XIAP, XRCC5, XRCC6, YES1, YTHDF2, YTHDF3, YWHAE, YWHAZ, ZBP1, ZC3H12A, ZC3HAV1,
ZCCHC3, ZDHHC1, ZDHHC11, ZDHHC12, ZDHHC18, ZDHHC3, ZDHHC4, ZDHHC5, ZDHHC9, ZMPSTE24, ZNFX1, ZNRF1, ZNRF4, ZP3
